Organism: Homo sapiens
Source: Harmonizome dataset GO Biological Process Annotations 2025
Set type: biological process
Association: gene-biological process associations from curated gene annotations
Measurement: association by literature curation

Genes (231):
ABL1, ABL2, ACER2, AKT1, AMBRA1, ATF6, ATG101, ATG13, ATG14, ATG2A, ATM, ATP13A2, ATP6V0A1, ATP6V0A2, ATP6V0B, ATP6V0C, ATP6V0D1, ATP6V0D2, ATP6V0E1, ATP6V0E2, ATP6V1A, ATP6V1B1, ATP6V1B2, ATP6V1C1, ATP6V1C2,
ATP6V1D, ATP6V1E1, ATP6V1E2, ATP6V1G1, ATP6V1G2, ATP6V1H, BAD, BCL2, BCL2L1, BECN1, BMF, BNIP3, BOK, C9orf72, CAPN1, CAPNS1, CASP3, CCNY, CDK16, CDK5, CDK5R1, CISD2, CPTP, CTSA, DAPK1,
DAPK2, DAPK3, DAPL1, DCAF12, DCN, DDIT3, DEPDC5, DEPP1, DEPTOR, DHRSX, DNPEP, DRAM1, DRAM2, EEF1A1, EEF1A2, EIF4E, EIF4G1, EIF4G2, EIF4G3, ENDOG, EP300, ERFE, ERN1, EXOC1, EXOC4,
EXOC7, EXOC8, FBXL2, FLCN, FOXK1, FOXK2, FOXO1, FOXO3, GAPDH, GBA1, GFAP, GOLGA2, GPR137, GPR137B, GSK3A, GSK3B, HAX1, HDAC6, HMGB1, HSPB1, HTRA2, IFI16, IFNB1, IFNG, IL10,
IL10RA, IRGM, IRGQ, ITPR1, KAT5, KAT8, KDM4A, KEAP1, KIF25, KLHL22, LAMP3, LEP, LEPROT, LRRK2, MAGEA3, MAGEA6, MAPK15, MAPK8, MAPT, MCL1, MEFV, MID2, MLST8, MTCL2, MTDH,
MTMR9, MTOR, NEDD4, NPRL2, NPRL3, NUPR1, OPTN, ORMDL3, OSBPL7, PIK3C2A, PIK3C3, PIK3CB, PIK3R2, PIK3R4, PIM2, PINK1, PIP4K2A, PIP4K2B, PIP4K2C, PLEKHF1, PLK2, PRKAA1, PRKAA2, PRKCA, PRKD1,
PRKN, PTPN22, RAB39B, RAB8A, RASIP1, RB1CC1, RHEB, RMC1, RNF152, ROCK1, RPTOR, RRAGA, RRAGB, RRAGC, RRAGD, RUBCN, SETD2, SFTPA2, SH3BP4, SH3GLB1, SIRT2, SLC35D3, SLTM, SMCR8, SNX32,
SNX5, SNX6, SOS1, SQSTM1, STAT3, STK11, STK38L, SVIP, TAB2, TAB3, TBC1D14, TBK1, TFEB, TICAM1, TLK2, TMEM59, TP53INP1, TPCN1, TPCN2, TREM2, TRIB3, TRIM21, TRIM22, TRIM23, TRIM27,
TRIM32, TRIM65, TRIM8, UBQLN1, UBQLN2, UBR4, UCHL1, UFL1, ULK1, ULK2, ULK3, USP13, USP20, USP32, USP33, UVRAG, VDAC1, VHL, VPS26A, VPS26B, VPS29, VPS35, WAC, WASHC1, WDR24,
WDR41, WDR6, WNK1, XBP1, ZC3H12A, ZKSCAN3

Set: regulation of autophagy
Any process that modulates the frequency, rate or extent of autophagy. Autophagy is the process in which cells digest parts of their own cytoplasm. (Gene Ontology, GO_0010506)
Link: http://amigo.geneontology.org/amigo/term/GO:0010506
